Organism: Macaca mulatta
Source: Gene Ontology annotations
Aspect: molecular function
Evidence codes: IBA biological aspect of ancestor; IEA electronic annotation

Genes annotated directly (2):
- CPS1: enables, IEA; IBA
- CAD (carbamoyl-phosphate synthetase 2, aspartate transcarbamylase, and dihydroorotase): enables, IEA

GO term: carbamoyl-phosphate synthase (ammonia) activity
Catalysis of the reaction: 2 ATP + hydrogencarbonate + NH4+ = 2 ADP + carbamoyl phosphate + 2 H+ + phosphate.
Identifier: GO:0004087
Synonyms: carbamoyl phosphate synthase (ammonia) activity
Parent terms: is a ligase activity, forming carbon-nitrogen bonds
